Organism: Homo sapiens
Source: Harmonizome dataset Pathway Commons Protein-Protein Interactions
Set type: interacting protein
Association: protein-protein associations from low-throughput or high-throughput protein-protein interaction data
Measurement: association by data aggregation

Genes (25):
IL12A IL12B IL12RB1 IL1B IL4 IRS1 IRS2 JAK2 JAK3 LCK NFKB2 NOS2 PIK3CA PIK3CB RELB SHC1 SLA2 SOCS3 SOS1 SOS2 STAT1 STAT3 STAT4 STAT5A STAT6

Gene set: IL12RB2
interleukin 12 receptor, beta 2. The protein encoded by this gene is a type I transmembrane protein identified as a subunit of the interleukin 12 receptor complex. The coexpression of this and IL12RB1 proteins was shown to lead to the formation of high-affinity IL12 binding sites and reconstitution of IL12 dependent signaling. The expression of this gene is up-regulated by interferon gamma in Th1 cells, and plays a role in Th1 cell differentiation. The up-regulation of this gene is found to be associated with a number of infectious diseases, such as Crohn's disease and leprosy, which is thought to contribute to the inflammatory response and host defense. Several transcript variants encoding different isoforms and non-protein coding transcripts have been found for this gene. [provided by RefSeq, Apr 2012] (NCBI Entrez Gene Database, 3595)
Link: http://www.ncbi.nlm.nih.gov/gene/3595
